Gene set: fance
Species: Homo sapiens
Database: Harmonizome dataset GeneRIF Biological Term Annotations
Description: Fanconi anemia, complementation group E. The Fanconi anemia complementation group (FANC) currently includes FANCA, FANCB, FANCC, FANCD1 (also called BRCA2), FANCD2, FANCE, FANCF, FANCG, FANCI, FANCJ (also called BRIP1), FANCL, FANCM and FANCN (also called PALB2). The previously defined group FANCH is the same as FANCA. Fanconi anemia is a genetically heterogeneous recessive disorder characterized by cytogenetic instability, hypersensitivity to DNA crosslinking agents, increased chromosomal breakage, and defective DNA repair. The members of the Fanconi anemia complementation group do not share sequence similarity; they are related by their assembly into a common nuclear protein complex. This gene encodes the protein for complementation group E. [provided by RefSeq, Jul 2008] (NCBI Entrez Gene Database, 2178)
Set type: biological term
Association: gene-biological term associations from literature-supported statements describing functions of genes
Measurement: association by literature curation

Genes (4):
CHEK1, FANCC, FANCD2, FANCE
